Organism: Gallus gallus
Source: miRDB v6.0
Method: targets predicted by MirTarget, scored from 50 to 100; a score above 80 is most likely real

Predicted targets, score 80 to 90 (42):
- ARHGEF9 (Cdc42 guanine nucleotide exchange factor 9)
- ARL14EP (ADP ribosylation factor like GTPase 14 effector protein)
- CLEC16A (C-type lectin domain family 16 member A)
- COG1 (component of oligomeric golgi complex 1)
- COL8A1 (collagen type VIII alpha 1 chain)
- CREG2 (cellular repressor of E1A stimulated genes 2)
- DGKD (diacylglycerol kinase delta)
- EDNRB2 (endothelin receptor B subtype 2)
- FARP2 (FERM, ARH/RhoGEF and pleckstrin domain protein 2)
- GART (phosphoribosylglycinamide formyltransferase, phosphoribosylglycinamide synthetase, phosphoribosylaminoimidazole synthetase)
- GLCCI1 (glucocorticoid induced 1)
- GLIS3 (GLIS family zinc finger 3)
- HID1 (HID1 domain containing)
- IGDCC3 (immunoglobulin superfamily DCC subclass member 3)
- KIF3B (kinesin family member 3B)
- LHPP (phospholysine phosphohistidine inorganic pyrophosphate phosphatase)
- LOC423499 (cell division cycle associated 4-like)
- MAGI2 (membrane associated guanylate kinase, WW and PDZ domain containing 2)
- MYOM2 (myomesin 2)
- MYSM1 (Myb like, SWIRM and MPN domains 1)
- NFATC2 (nuclear factor of activated T-cells 2)
- NHS (NHS actin remodeling regulator)
- NIT2 (nitrilase family member 2)
- NNT (nicotinamide nucleotide transhydrogenase)
- NUDT21 (nudix hydrolase 21)
- PNPLA4 (patatin like phospholipase domain containing 4)
- POLR3F (RNA polymerase III subunit F)
- PTPN21 (protein tyrosine phosphatase non-receptor type 21)
- RC3H2 (ring finger and CCCH-type domains 2)
- RPTOR (regulatory associated protein of MTOR complex 1)
- SH3PXD2A (SH3 and PX domains 2A)
- SMYD3 (SET and MYND domain containing 3)
- SSBP2 (single stranded DNA binding protein 2)
- SUZ12 (SUZ12 polycomb repressive complex 2 subunit)
- SYT14 (synaptotagmin 14)
- TBL1XR1 (transducin beta like 1X receptor 1)
- TLN2 (talin 2)
- TMEM70 (transmembrane protein 70)
- TMPO (thymopoietin)
- TWF1 (twinfilin actin binding protein 1)
- WASL (Wiskott-Aldrich syndrome like)
- ZER1 (zyg-11 related cell cycle regulator)

Predicted targets, score 90 to 100 (16):
STX16, NF1, ARSJ, TST, GAB2, VPS54, SYNJ2BP, GID4, RECK, PDK1, KLHL21, CALD1, CNTN1, GRIA2, FILIP1L, DR1

Transcript models since retired from RefSeq, score 80 or more (43):
XM_004935338, XM_004935339, XM_004938244, XM_004938249, XM_004940785, XM_004949695, XM_015273987, XM_015273997, XM_015275740, XM_015275741, XM_015275742, XM_015275744, XM_015275746, XM_015275747, XM_015275926, XM_015276404, XM_015277554, XM_015277555, XM_015278144, XM_015278148, XM_015278149, XM_015283854, XM_015283855, XM_015283857, XM_015283859,
XM_015283860, XM_015286311, XM_015286315, XM_015286320, XM_015286329, XM_015286332, XM_015286338, XM_015286341, XM_015290033, XM_015294245, XM_015294246, XM_015294823, XM_015296824, XM_015299217, XM_015299230, XM_015299235, XM_423809, XM_429188

microRNA: gga-miR-1658-3p
